# PROLINE

Organism: Homo sapiens
Source: Probes & Drugs

Targets (7):
- ACE (angiotensin I converting enzyme): biochemical pActivity 4.07
- FFP: biochemical pActivity 4.25
- GRIN1 (glutamate ionotropic receptor NMDA type subunit 1): biochemical pActivity 4.76
- LEF: biochemical pActivity 6.4
- LMNA (lamin A/C): biochemical pActivity 6.7
- PPIA (peptidylprolyl isomerase A): binding agent
- PPIB (peptidylprolyl isomerase B): binding agent
